# ExuR/YdfH/RhaRS iModulon

Organism: Escherichia coli K-12 MG1655
Source: iModulonDB, dataset precise815
Method: independent component analysis of an RNA expression compendium
Expression variance explained: 0.08%

Member genes:
- rspB (b1580): putative zinc-binding dehydrogenase RspB [Energy production and conversion]
- rspA (b1581): mandelate racemase/muconate lactonizing enzyme family protein RspA [Cell wall/membrane/envelope biogenesis]
- uxaA (b3091): D-altronate dehydratase [Carbohydrate transport and metabolism]
- uxaC (b3092): D-glucoronate/D-galacturonate isomerase [Carbohydrate transport and metabolism]
- rhaS (b3905): DNA-binding transcriptional activator RhaS [Transcription]
- uxuA (b4322): D-mannonate dehydratase [Carbohydrate transport and metabolism]
- uxuB (b4323): D-mannonate oxidoreductase [Carbohydrate transport and metabolism]

Regulator: ExuR or YdfH or RhaR or RhaS
Category: Carbon Metabolism
Overlap with the known regulon: precision 100%, recall 39%
